Organism: Mus musculus
Source: Gene Ontology annotations
Aspect: molecular function
Evidence codes: IBA biological aspect of ancestor; IDA direct assay; IEA electronic annotation; ISO sequence orthology; ISS sequence or structural similarity; TAS traceable author statement

Genes annotated directly (8):
- Acsf2 (acyl-CoA synthetase family member 2): enables, IEA; ISS; IBA; ISO
- Acsl3 (acyl-CoA synthetase long-chain family member 3): enables, IEA; ISS; ISO
- Acsm1 (acyl-CoA synthetase medium-chain family member 1): enables, IDA PMID:12709059; IEA; ISO; ISS PMID:11470804
- Acsm2 (acyl-CoA synthetase medium-chain family member 2): enables, IEA; ISS; ISO
- Acsm3 (acyl-CoA synthetase medium-chain family member 3): enables, IDA PMID:11470804; TAS; IEA; ISO
- Acsm4 (acyl-CoA synthetase medium-chain family member 4): enables, IEA; ISS; ISO
- Acsm5 (acyl-CoA synthetase medium-chain family member 5): enables, IEA
- Acss3 (acyl-CoA synthetase short-chain family member 3): enables, ISS; ISO

GO term: medium-chain fatty acid-CoA ligase activity
Catalysis of the reaction: a medium-chain fatty acid + ATP + CoA = a medium-chain fatty acyl-CoA + AMP + diphosphate. A medium-chain fatty acid has an aliphatic tail containing 6 to 12 carbons.
Identifier: GO:0031956
Synonyms: medium-chain fatty-acid-CoA ligase activity; medium-chain-fatty-acid-CoA ligase activity
Parent terms: is a fatty acid-CoA ligase activity
Child terms with annotated genes: decanoate-CoA ligase activity (3)
